PMC10489316__F9
Homo sapiens, Harmonizome dataset PFOCR Pathway Figure Associations 2024

Details of KEGG pathways of Ras, PI3K-Akt, and MAPK signaling pathway (Pathway Figure Optical Character Recognition, )

Study: PMC10489316
Link: https://pfocr.wikipathways.org/figures/PMC10489316__F9.html
Set type: pathway
Association: protein-pathway associations extracted from figures in published literature
Measurement: association by literature curation

Genes (10):
- MAL (mal, T cell differentiation protein (MAL blood group))
- GRB2 (growth factor receptor bound protein 2)
- CDC42 (cell division cycle 42)
- BAD (BCL2 associated agonist of cell death)
- LAT (linker for activation of T cells)
- SHOC2 (SHOC2 leucine rich repeat scaffold protein)
- DAO (D-amino acid oxidase)
- AR (androgen receptor)
- RAC1 (Rac family small GTPase 1)
- RHO (rhodopsin)
